abnormality of thyroid physiology
Homo sapiens, Harmonizome dataset HPO Gene-Disease Associations

An abnormal functionality of the thyroid gland. (Human Phenotype Ontology, HP_0002926)

Link: http://compbio.charite.de/hpoweb/showterm?id=HP:0002926
Set type: phenotype
Association: gene-phenotype associations by mapping disease genes to disease phenotypes
Measurement: association by data aggregation

Genes (121):
MT-TW, LRBA, HSD17B3, BMP4, COMT, LEPR, FBLN5, DUOXA2, ALMS1, PRDM16, SCN4A, THRA, TPO, RAG2, SLC26A4, CEP57, NKX2-1, PAX8, PROP1, LRP4, DUOX2, ELN, CP, THRB, CTNS,
SKI, TG, GABRD, SEMA3E, TRHR, FOXE1, MT-CO2, FLII, SALL1, FUCA1, MT-TF, IYD, MT-TS1, NPHS1, ADA, FMR1, TSC2, RMRP, EFEMP2, UFD1, STAT3, PDE4D, GTF2I, TBL2, EIF2AK3,
GP1BB, KCNJ10, DIO1, RFC2, PMM2, IL7R, ARVCF, FOXP3, HIRA, HNF1B, BAZ1B, TRH, GLIS3, ACP5, MT-ND1, GNAS, CHD7, WFS1, SLC16A2, SETBP1, KISS1R, ABCC6, LIG4, NKX2-5, CISD2,
VPS33B, MT-ND6, BUB3, RAI1, MT-CO3, FOXI1, NIN, SLC5A5, GATA1, TSHR, MT-CO1, GTF2IRD1, IL2RG, MT-TQ, KAT6B, LIFR, KCNAB2, BUB1B, TSHB, ARNT2, LHX4, UBR1, MT-ND4, LHX3, POU1F1,
HPD, MT-ND5, TSC1, TBX1, PTEN, SOX3, MT-TS2, HBB, KMT2D, DCLRE1C, CLIP2, MT-TL1, RAG1, BUB1, MT-TH, LIMK1, RAB40AL, HESX1, VIPAS39, TF, SHH
